Cell type: Dendritic cell, Pancreas, Pancreatic Ductal Adenocarcinoma
Species: Mus musculus
Database: CellMarker 2.0
Cell Ontology: CL:0000451
Papers: High-dimensional single-cell analysis delineates radiofrequency ablation induced immune microenvironmental remodeling in pancreatic cancer. Cell death & disease 2020 (PMID 32719347)
Tissue: Pancreas
Condition: Pancreatic Ductal Adenocarcinoma

Marker genes (2):
- Batf3 (basic leucine zipper transcription factor, ATF-like 3): experiment (PMID 32719347)
- Irf8 (interferon regulatory factor 8): experiment (PMID 32719347)
